XRCC4
Homo sapiens, Harmonizome dataset Pathway Commons Protein-Protein Interactions

X-ray repair complementing defective repair in Chinese hamster cells 4. The protein encoded by this gene functions together with DNA ligase IV and the DNA-dependent protein kinase in the repair of DNA double-strand break by non-homologous end joining and the completion of V(D)J recombination events. The non-homologous end-joining pathway is required both for normal development and for suppression of tumors. This gene functionally complements XR-1 Chinese hamster ovary cell mutant, which is impaired in DNA double-strand breaks produced by ionizing radiation and restriction enzymes. Alternative transcription initiation and alternative splicing generates several transcript variants. [provided by RefSeq, Sep 2008] (NCBI Entrez Gene Database, 7518)

Link: http://www.ncbi.nlm.nih.gov/gene/7518
Set type: interacting protein
Association: protein-protein associations from low-throughput or high-throughput protein-protein interaction data
Measurement: association by data aggregation

Genes (416):
AARS1, ABCD1, ACLY, ACOT8, ACTG1, ACTG2, ACTN1, ACTN2, ACTN3, ACTN4, ADK, ADNP, AFG3L2, AGPAT5, AHCY, AHNAK, AIMP1, ALAD, ALDH18A1, ALDH1L2, ALDH2, AMPH, AP1B1, AP2B1, AP3B1,
APEH, APLF, APTX, ARHGAP4, ARHGEF2, ARHGEF7, ATAD1, ATAD3A, ATAD3C, ATG7, ATL3, ATM, ATP1A1, ATP1A2, ATP1A3, ATP1A4, ATP2A1, ATP2A2, ATP2A3, ATP2B1, ATP2B2, ATP2B3, ATP2B4, ATP4A, ATP5F1B,
ATP6V1A, ATP6V1B2, ATP6V1H, ATXN10, BABAM2, BAG6, BIN1, BLM, BRCA1, BTAF1, BUB3, BZW2, CAAP1, CALM1, CAMK2D, CAND1, CANX, CAP1, CAPN2, CAPZA1, CARD9, CARS1, CAT, CCT2, CCT3,
CCT5, CCT6A, CCT7, CCT8, CDC37, CHD3, CHI3L1, CKAP4, CLGN, CLTC, CNOT10, CNOT11, CNOT3, COLGALT1, COPA, COPB1, COPB2, COPE, COPG1, COPG2, CORO7, CPSF6, CPT1A, CSDE1, CSE1L,
CSNK2A1, CSTF3, CTPS1, CTPS2, CUL4A, CUL4B, CWC27, CYFIP1, CYFIP2, CYRIA, CYRIB, DARS1, DCTN2, DDB1, DDOST, DDX5, DEK, DENR, DHCR24, DHCR7, DHX15, DHX9, DLST, DMAP1, DNAJA1,
DNAJA2, DNAJC9, DNM1, DNM1L, DNM2, DNM3, DOCK8, DPYSL2, DYNC1I2, DYNC1LI2, EEF1D, EEF1G, EEF2, EFTUD2, EIF3B, EIF3D, EIF3F, EIF3H, EIF4A1, EIF4A2, EIF4G1, EIF4G3, ELMO2, EMD, ERG,
ERGIC3, ERLIN1, ERLIN2, ESYT1, ESYT2, EXOC5, FAF2, FAR1, FASN, FDFT1, FKBP8, GALK1, GARS1, GART, GFPT1, GFPT2, GMPS, GNA12, GNA13, GNAI2, GNAI3, GNAL, GNAO1, GNAS, GNAT3,
GRK2, GRK3, GZMB, HADHA, HADHB, HARS1, HAT1, HDAC2, HEATR3, HNF4A, HNRNPD, HNRNPH1, HNRNPM, HNRNPR, HSP90AA1, HSP90AA2P, HSP90AA4P, HSP90AB1, HSP90AB2P, HSP90AB4P, HSP90B1, HSPA9, HSPD1, IARS1, IDH1,
IDH2, IFFO1, IKBIP, IKBKB, IKBKG, ILKAP, IMMT, IMPDH2, IPO5, IPO7, IPO8, IPO9, ITGB2, KARS1, KCTD12, KHSRP, KIF5A, KIF5B, KIF5C, KLC1, KPNB1, KTN1, LANCL1, LARS1, LCP1,
LIG4, LMAN2, LMNA, LPCAT1, LPCAT2, LRPPRC, LRRC8C, M6PR, MAPK1, MARS1, MCM2, MCM4, MCM6, MOGS, MRE11, MSH2, MSH3, MSH6, MTA2, MYH9, MYO1E, MYO1F, NAP1L1, NBN, NCAPG,
NCKAP1L, NCSTN, NDUFS1, NEK9, NHEJ1, NIBAN1, NOMO1, NONO, NRDC, NSF, NUCLEOLIN, NUDT21, OGDH, OGDHL, OLA1, OPLAH, OTULINL, PABPC1, PABPC3, PABPC4, PAICS, PARP1, PCBP1, PCBP2, PCNA,
PDCD6IP, PDHA1, PDHB, PDIA6, PFKL, PFKP, PHGDH, PLAA, PLIN3, PLOD1, PLS1, PLS3, PNKP, POLD1, POLR1A, PPA2, PPP1CA, PPP1CB, PPP1CC, PPP2CB, PPP2R2A, PPT1, PRKACA, PRKACB, PRKAG1,
PRKCD, PRKDC, PRMT1, PRMT5, PRPF19, PRR4, PSMC3, PSMC4, PSMC5, PSMC6, PSMD1, PSMD11, PSMD12, PSMD13, PSMD14, PSMD2, PSMD3, PSMD6, PSMD7, PTK2B, QARS, RAD50, RARS1, RBBP4, RCOR1,
RNH1, RNPEP, RPLP0, RPS6KA1, RPS6KA2, RPS6KA3, RRM1, RUVBL1, SART3, SCAMP3, SCCPDH, SCFD2, SCYL1, SDHA, SEC23B, SEC63, SERPINB8, SERPINH1, SETMAR, SF3A1, SF3B1, SF3B3, SFXN3, SH3BP1, SIN3A,
SLC1A5, SLC25A12, SLC25A13, SLC25A24, SLC3A2, SLC7A5, SMARCA1, SMARCA2, SMARCA4, SMARCA5, SMARCB1, SMARCC1, SMARCC2, SMARCD1, SMARCE1, SMC1A, SQOR, SRP54, SRPRA, STAT3, STXBP2, SUMO2, SUN2, SUPT16H, SURF4,
SYNCRIP, TARS1, TECR, TIMM50, TMPO, TNPO1, TNPO2, TPP1, TRAP1, TRIM28, TRIP13, TUBAL3, TUBB1, TUBB3, TUBB4A, TUBB8, TUFM, UBA1, UBA7, UBC, UBE3C, UQCRC2, USP15, USP7, VARS1,
VCP, VDAC2, VIM, VPS35, VPS41, WASHC5, WDR77, WRN, XPO1, XPO4, XPO7, XPOT, XRCC5, XRCC6, ZMPSTE24, ZWILCH
